Organism: Rattus norvegicus
Source: Gene Ontology annotations
Aspect: biological process
Evidence codes: IEA electronic annotation; IEP expression pattern; ISO sequence orthology

Genes annotated directly (13):
- Ankrd2 (ankyrin repeat domain 2): involved in, IEA
- Ankrd23 (ankyrin repeat domain 23): acts upstream of or within, ISO | involved in, IEA
- Atp5mc3 (ATP synthase membrane subunit c locus 3): involved in, IEP PMID:17316384
- Ddr2 (discoidin domain receptor tyrosine kinase 2): involved in, IEP PMID:16087782
- Ece1 (endothelin converting enzyme 1): involved in, IEP PMID:16410403
- Edn1 (endothelin 1): involved in, IEP PMID:16410403
- Gpi (glucose-6-phosphate isomerase): involved in, IEP PMID:8927521
- Gsn (gelsolin): involved in, ISO
- Hspb1 (heat shock protein family B (small) member 1): involved in, IEP PMID:21900647
- Myh4 (myosin heavy chain 4): involved in, IEP PMID:10751515
- Myocd (myocardin): involved in, IEP PMID:23855625
- Myod1 (myogenic differentiation 1): involved in, IEP PMID:17143883
- Slc8a1 (solute carrier family 8 member A1): involved in, ISO

Genes annotated directly: acts upstream of or within, ISO (9):
Chuk, Dmd, Fos, Jun, Mapk14, Nfkb1, Nfkbia, Raf1, Rela

Genes annotated directly: involved in, IEA; ISO (4):
- Ankrd1 (ankyrin repeat domain 1)
- Pik3ca (phosphatidylinositol-4,5-bisphosphate 3-kinase, catalytic subunit alpha)
- Ryr2 (ryanodine receptor 2)
- Slc9a1 (solute carrier family 9 member A1)

Further genes annotated to more specific terms (4):
Tcap, Cav3, Ttn, Csrp3

GO term: response to muscle stretch
Any process that results in a change in state or activity of a cell or an organism (in terms of movement, secretion, enzyme production, gene expression, etc.) as a result of a myofibril being extended beyond its slack length.
Identifier: GO:0035994
Parent terms: is a response to mechanical stimulus
Child terms with annotated genes: detection of muscle stretch (4)
